Organism: Rattus norvegicus
Source: Alliance of Genome Resources disease annotations
Evidence codes: IEA electronic annotation

Associated genes (3):
- Myh6 (myosin heavy chain 6): implicated via orthology, IEA based on smyhc1 (Dre)
- Flnb (filamin B): implicated via orthology, IEA based on FLNB (Hsa), Flnb (Mmu)
- Myh7 (myosin heavy chain 7): implicated via orthology, IEA based on smyhc1 (Dre)

Disease: spondylocarpotarsal synostosis syndrome
A bone development disease that is characterized by postnatal progressive vertebral fusions frequently manifesting as block vertebrae, contributing to an undersized trunk and a disproportionate short stature, scoliosis, lordosis, carpal and tarsal synostosis, with club feet and a mild facial dysmorphism, and that has material basis in autosomal recessive inheritance of homozygous or compound heterozygous mutation in the filamin B (FLNB) gene on chromosome 3p14.3.
Identifier: DOID:0090116
Synonyms: congenital scoliosis with unilateral unsegmented bar; congenital synspondylism; SCT; SCT syndrome; spondylocarpotarsal syndrome; spondylocarpotarsal synostosis
Parent terms: is a autosomal recessive disease; is a scoliosis; is a synostosis; is a syndrome; is a Multiple Abnormalities
